Organism: Sus scrofa
Source: Gene Ontology annotations
Aspect: biological process
Evidence codes: IBA biological aspect of ancestor; IEA electronic annotation

Genes annotated directly: involved in, IBA (9):
- AKAP11 (A-kinase anchoring protein 11)
- AKAP4 (A-kinase anchoring protein 4)
- BMP15 (bone morphogenetic protein 15)
- GDF10 (growth differentiation factor 10)
- INHA (inhibin subunit alpha)
- INHBA (inhibin subunit beta A)
- INHBB (inhibin subunit beta B)
- INHBC (inhibin subunit beta C)
- INHBE (inhibin subunit beta E)

Genes annotated directly: involved in, IEA (16):
TGFBR2 AMHR2 BMPR2 LOC110261493 RUNX2 ACVR2B TGFBR1 ACVR2A BMPR1B ACVR1B ACVRL1 GDF5 ACVR1 BMPR1A ACVR1C SPACA4

Further genes annotated to more specific terms (76):
TGFBR3L, MAPK3, JUN, CCN3, SMAD2, I3LUB6, GDF6, LOC100152566, DLX5, DLX3, SACK1G, LRRC32, LTBP3, SCUBE1, AMH, ZYX, WFIKKN2, A0A287BBU6, BMP10, SLC39A5, SMAD3, ADAM9, DUSP22, TGFB1, RGCC,
USP9X, SMAD6, FERMT2, BMP8A, ENG, SMAD9, GDF2, USP15, NLK, BMP6, TGFBR3, GDF11, WFIKKN1, CITED2, WWTR1, DAB2, BMP7, LOC100524517, CHRD, MSTN, ZMIZ1, HIPK2, SMAD5, FSHB, ITGB5,
SCUBE3, HIVEP1, TGFB3, SMAD7, SMAD4, GDF3, LEFTY2, ZFYVE9, BMP2, FOXH1, SRC, CFC1, CITED1, HJV, APPL2, ATF2, RGMB, NODAL, TGFB2, ARRB2, GDF7, HFE, TMEM100, LOC100620374, NFIA,
LOC100520248

GO term: cell surface receptor protein serine/threonine kinase signaling pathway
The series of molecular signals initiated by an extracellular ligand binding to a receptor on the surface of the target cell where the receptor possesses serine/threonine kinase activity, and ending with the regulation of a downstream cellular process, e.g. transcription.
Identifier: GO:0007178
Synonyms: transmembrane receptor protein serine/threonine kinase signalling pathway
Parent terms: is a enzyme-linked receptor protein signaling pathway
Child terms with annotated genes: SMAD protein signal transduction (12); transforming growth factor beta receptor superfamily signaling pathway (87); anti-Mullerian hormone receptor signaling pathway (3)
